Organism: Drosophila melanogaster
Source: Alliance of Genome Resources disease annotations
Evidence codes: IEA electronic annotation

Associated genes (1):
- Pex11ab (Peroxin 11a/b): implicated via orthology, IEA based on PEX11B (Hsa)

Disease: peroxisome biogenesis disorder 14B
A peroxisome biogenesis disorder that is characterized clinically by mild intellectual disability, congenital cataracts, progressive hearing loss, and polyneuropathy and that has material basis in homozygous mutation in the PEX11B gene on chromosome 1q21.
Identifier: DOID:0081274
Synonyms: PEX11B-RELATED CONDITION; PEX14B
Parent terms: is a autosomal recessive disease; is a Peroxisome Biogenesis Disorder, Complementation Group 14
